# dendrite regeneration

Organism: Homo sapiens
Source: Gene Ontology annotations
Aspect: biological process
Evidence codes: ISS sequence or structural similarity

The regrowth of dendrites in response to their loss or damage.

Genes annotated directly (1):
- PTN (pleiotrophin): involved in, ISS

Identifier: GO:0031104
Parent terms: is a dendrite development; is a neuron projection regeneration
